Disease: aphthous stomatitis
Species: Homo sapiens
Database: Alliance of Genome Resources disease annotations
Description: A stomatitis characterized by the repeated formation of benign and non-contagious mouth ulcers.
Identifier: DOID:9663
Synonyms: aphtha; Aphthae; Aphthous Ulcer; aphthous ulceration; Aphthous Ulcers; Canker Sore
Parent terms: is a stomatitis
Evidence codes: IAGP association of genotype and phenotype; IEP expression pattern

Associated genes (5):
- HFE (homeostatic iron regulator): implicated, IAGP PMID:28950260
- HSPD1 (heat shock protein family D (Hsp60) member 1): marker, IEP PMID:20580281
- IL10 (interleukin 10): implicated, IAGP PMID:27266194
- MTHFR (methylenetetrahydrofolate reductase): implicated, IAGP PMID:23665953
- TGFB1 (transforming growth factor beta 1): implicated, IAGP PMID:27266194
